Organism: Homo sapiens
Source: Enrichr library Orphanet Augmented 2021
Set type: genes associated with a disease
Resource: http://www.orphadata.org/

Genes (103):
- A2M (alpha-2-macroglobulin)
- ABCA8 (ATP binding cassette subfamily A member 8)
- ADAMTS9 (ADAM metallopeptidase with thrombospondin type 1 motif 9)
- ADCYAP1R1 (ADCYAP receptor type I)
- ADGRB3 (adhesion G protein-coupled receptor B3)
- ADGRF5 (adhesion G protein-coupled receptor F5)
- ADGRL3 (adhesion G protein-coupled receptor L3)
- ANGPTL2 (angiopoietin like 2)
- ANK2 (ankyrin 2)
- APLNR (apelin receptor)
- APOD (apolipoprotein D)
- APOE (apolipoprotein E)
- AQP1 (aquaporin 1 (Colton blood group))
- ATP1A2 (ATPase Na+/K+ transporting subunit alpha 2)
- CADM3 (cell adhesion molecule 3)
- CDH19 (cadherin 19)
- CHL1 (cell adhesion molecule L1 like)
- CNRIP1 (cannabinoid receptor interacting protein 1)
- CNTN4 (contactin 4)
- COL14A1 (collagen type XIV alpha 1 chain)
- CRTAC1 (cartilage acidic protein 1)
- CRYAB (crystallin alpha B)
- CTTNBP2 (cortactin binding protein 2)
- DAAM2 (dishevelled associated activator of morphogenesis 2)
- DCN (decorin)
- DIPK1C (divergent protein kinase domain 1C)
- EDN3 (endothelin 3)
- EDNRB (endothelin receptor type B)
- ENPP2 (ectonucleotide pyrophosphatase/phosphodiesterase 2)
- ENTREP1 (endosomal transmembrane epsin interactor 1)
- FAM107A (family with sequence similarity 107 member A)
- FAM13C (family with sequence similarity 13 member C)
- FBXL7 (F-box and leucine rich repeat protein 7)
- FHL5 (four and a half LIM domains 5)
- FREM1 (FRAS1 related extracellular matrix 1)
- FRZB (frizzled related protein)
- GPIHBP1 (glycosylphosphatidylinositol anchored high density lipoprotein binding protein 1)
- GPRC5B (G protein-coupled receptor class C group 5 member B)
- HTRA1 (HtrA serine peptidase 1)
- ID4 (inhibitor of DNA binding 4)
- IGFBP5 (insulin like growth factor binding protein 5)
- ISLR (immunoglobulin superfamily containing leucine rich repeat)
- ITGA9 (integrin subunit alpha 9)
- ITIH5 (inter-alpha-trypsin inhibitor heavy chain 5)
- KDR (kinase insert domain receptor)
- KIAA1755 (KIAA1755)
- LAMA2 (laminin subunit alpha 2)
- LDB2 (LIM domain binding 2)
- LGI4 (leucine rich repeat LGI family member 4)
- LMOD1 (leiomodin 1)
- LPL (lipoprotein lipase)
- LSAMP (limbic system associated membrane protein)
- MAOB (monoamine oxidase B)
- MEGF10 (multiple EGF like domains 10)
- MITF (melanocyte inducing transcription factor)
- NTRK2 (neurotrophic receptor tyrosine kinase 2)
- OSBPL1A (oxysterol binding protein like 1A)
- PCDH17 (protocadherin 17)
- PDGFRA (platelet derived growth factor receptor alpha)
- PDZRN3 (PDZ domain containing ring finger 3)
- PDZRN4 (PDZ domain containing ring finger 4)
- PLP1 (proteolipid protein 1)
- PLPP3 (phospholipid phosphatase 3)
- PLPPR4 (phospholipid phosphatase related 4)
- PMP2 (peripheral myelin protein 2)
- PMP22 (peripheral myelin protein 22)
- PPARGC1A (PPARG coactivator 1 alpha)
- PREX2 (phosphatidylinositol-3,4,5-trisphosphate dependent Rac exchange factor 2)
- PRRX1 (paired related homeobox 1)
- PTN (pleiotrophin)
- PTPRD (protein tyrosine phosphatase receptor type D)
- PTPRZ1 (protein tyrosine phosphatase receptor type Z1)
- RASL12 (RAS like family 12)
- RBFOX1 (RNA binding fox-1 homolog 1)
- RCAN2 (regulator of calcineurin 2)
- RGS5 (regulator of G protein signaling 5)
- RHOJ (ras homolog family member J)
- RNASE1 (ribonuclease A family member 1, pancreatic)
- RUNX1T1 (RUNX1 partner transcriptional co-repressor 1)
- RXRG (retinoid X receptor gamma)
- S100B (S100 calcium binding protein B)
- SCN4B (sodium voltage-gated channel beta subunit 4)
- SEMA5A (semaphorin 5A)
- SEMA6D (semaphorin 6D)
- SEPTIN4 (septin 4)
- SGCD (sarcoglycan delta)
- SHISA6 (shisa family member 6)
- SHROOM4 (shroom family member 4)
- SLC6A1 (solute carrier family 6 member 1)
- SLCO1C1 (solute carrier organic anion transporter family member 1C1)
- SOD3 (superoxide dismutase 3)
- SORBS1 (sorbin and SH3 domain containing 1)
- SORCS1 (sortilin related VPS10 domain containing receptor 1)
- SOX10 (SRY-box transcription factor 10)
- SPARC (secreted protein acidic and cysteine rich)
- SPARCL1 (SPARC like 1)
- STK32A (serine/threonine kinase 32A)
- TEK (TEK receptor tyrosine kinase)
- TIMP3 (TIMP metallopeptidase inhibitor 3)
- TMEM132C (transmembrane protein 132C)
- TRIL (TLR4 interactor with leucine rich repeats)
- TRIM2 (tripartite motif containing 2)
- ZNF521 (zinc finger protein 521)

Gene list: Waardenburg-Shah syndrome ORPHA:897
